Gene list: OVCAR-3
Species: Homo sapiens
Database: Enrichr library DepMap WG CRISPR Screens Sanger CellLines 2019
Set type: genes whose CRISPR knockout reduces the fitness of a cancer cell line
Resource: https://depmap.org/

Genes (328):
NUP35, KMT2B, IDI1, RIF1, BTF3L4, PRKAG1, CCDC144A, DHX30, IDH3A, BARD1, USP1, KRT31, SDHB, MRPS31, METTL17, RGPD1, LRFN1, CLCC1, DRD5, GRSF1, RPUSD4, CDK12, KRTAP4-8, SNAP23, ACLY,
NUMA1, TBP, NDUFC2, DNAJC19, TLK2, SART1, BDP1, DROSHA, MRPS25, SPIN2A, ISCA1, CCDC174, CEP290, MRPL32, NOTCH2NLA, MRPL28, ALDH9A1, ACIN1, CD9, FTSJ3, ZNF431, IPO7, C12orf75, KRTAP5-5, TFAM,
CARS2, SURF6, ZC3H3, TRIM48, CFL1, ORC5, VARS2, RBM48, P4HA1, RNF4, ELF2, CRIPTO, MRPS11, EFR3A, MRPL37, PPP1R15B, ARID2, CAB39, UBC, NOMO1, NUP58, TCEAL9, ZNF486, RNF128, NRBF2,
E4F1, FBXW7, MTPAP, XPR1, KRTAP9-2, MRPL45, TWF1, MRPS33, UBA6, TRA2B, ZNF574, MRPL58, WNT6, IQCB1, MIX23, TMEM242, ZNF705D, ATP5PD, NDUFA1, ZNF559, RPAIN, MRPL39, CDAN1, BIRC2, TAF2,
UBE2N, VEZF1, MED29, NDUFB7, FANCI, MED19, PFDN1, LIN54, CEP192, PPP1R14B, LMNB1, TRIM49, BRPF1, ATP5F1C, FFAR2, RTTN, NDUFS5, ATP5PO, LGI1, HMCN1, PRDM10, CCNE1, OIP5, COXFA4, DICER1,
PITRM1, IST1, CHKA, KRT86, BORA, RPP25L, ANKMY2, NOP2, AARS2, TACC3, GOLT1B, ETFRF1, TAF1D, H2BC12, PTCD3, AP3S1, RTEL1, HSPD1, XRCC4, LARP4, CENPT, TTF1, COX7C, MRPS5, DDX3X,
BIRC6, CFC1, SPANXN4, TOE1, PFDN5, ZMAT5, CENATAC, RBM10, ACAP2, ARHGAP11A, DNAJA1, BUD13, BMAL1, SLC7A1, SNRNP48, SANBR, KRTAP4-7, MRPL54, MRPL38, AK4, C6orf89, KRTAP5-3, MRPL4, CERS5, REP15,
FAR2, AOAH, DCPH1, ODF1, WDR46, CCDC38, NOC4L, MICOS10, YWHAE, SCAP, IL3, DIS3, CYSLTR2, SEC16A, AIFM1, NOSIP, SKP2, XAGE3, PTPN20, MATR3, PRKRA, AGAP6, HNRNPA2B1, RUMY4, ISCA2,
WWTR1, KDM2A, STIL, COQ4, FAM162A, DNM1L, LIMS4, MIS18BP1, SNX14, ZNF705G, VPS72, GATAD1, RAD9A, TRIM37, UBE2S, MRPL24, AADAT, EIF1AY, SRSF6, NCOA4, SASS6, RBM44, MRPL10, RBL1, AP1S2,
ZRSR2, KANSL1, TIMM17A, C9orf85, SKAP2, SDHD, CHD4, PIP5K1A, CTU1, KRTAP12-4, PSMC5, GPX4, ZNF569, RNF207, MRPS26, TAS2R46, KAT7, NSMCE2, PRAC1, MRPL11, MOB4, LGALS9, TRMT10C, MRPL43, EAPP,
NFYA, MRPL57, KCNH5, MYBL2, ELP2, ATP5F1B, ALG10, ARMC10, APLP1, NDUFAF2, TOMM20, MRPL55, LMOD1, CLEC18B, UTP23, CD3D, LSM14A, CDK2, PRPF39, RAD9B, GTF2IRD2B, KRT8, MRPL17, ATP5PF, PARL,
LUC7L2, SGCD, TRIM61, SUGT1, NDUFAF1, CHMP5, PAX8, PTRH2, VPS37A, TUBG2, FMC1-LUC7L2, NIT2, GSTA5, SELENOK, DEFB105B, TRMT11, COX19, FZR1, TAFAZZIN, MRPS28, TIMM23, NFYB, C18orf32, SKA3, FUBP1,
MRPL41, CDCA5, ZC3H13, MRPL35, RANBP2, CFLAR, SMS, ATP5MGL, DEFB4A, APC, BTAF1, TNPO1, PHYHD1, PDZD9, MRPL23, SLC30A9, MPHOSPH6, HIBCH, RICTOR, ALKBH1, MED26, MRPL46, MRPS18A, NUDT10, ATF7,
NBPF4, BNIP3, PDCD5
